# hsa-miR-361-5p

Organism: Homo sapiens
Source: Harmonizome dataset MiRTarBase microRNA Targets
Set type: microRNA
Association: target gene-microRNA associations from low-throughput or high-throughput microRNA targeting studies
Measurement: association by data aggregation

Genes (93):
- ACLY (ATP citrate lyase)
- ACTG1 (actin gamma 1)
- ARCN1 (archain 1 coat protein complex I subunit delta)
- ARF4 (ARF GTPase 4)
- ASH1L (ASH1 like histone lysine methyltransferase)
- ATP6V1A (ATPase H+ transporting V1 subunit A)
- BSG (basigin (Ok blood group))
- CALCOCO2 (calcium binding and coiled-coil domain 2)
- CD46 (CD46 molecule)
- CDC123 (cell division cycle 123)
- CDK2 (cyclin dependent kinase 2)
- CEBPG (CCAAT enhancer binding protein gamma)
- CENPQ (centromere protein Q)
- CNOT2 (CCR4-NOT transcription complex subunit 2)
- COPS7A (COP9 signalosome subunit 7A)
- CPOX (coproporphyrinogen oxidase)
- CYCS (cytochrome c, somatic)
- DCTN1 (dynactin subunit 1)
- DDX23 (DEAD-box helicase 23)
- DEPDC1B (DEP domain containing 1B)
- DOCK6 (dedicator of cytokinesis 6)
- DUSP3 (dual specificity phosphatase 3)
- EAPP (E2F associated phosphoprotein)
- ECD (ecdysoneless cell cycle regulator)
- EDC3 (enhancer of mRNA decapping 3)
- EGFL7 (EGF like domain multiple 7)
- EIF3C (eukaryotic translation initiation factor 3 subunit C)
- EIF4A1 (eukaryotic translation initiation factor 4A1)
- EPHA4 (EPH receptor A4)
- ERAL1 (Era like 12S mitochondrial rRNA chaperone 1)
- FGFR1OP2 (FGFR1 oncogene partner 2)
- G3BP2 (G3BP stress granule assembly factor 2)
- GPC6 (glypican 6)
- GRK6 (G protein-coupled receptor kinase 6)
- GSPT1 (G1 to S phase transition 1)
- GTF2E1 (general transcription factor IIE subunit 1)
- HSPA1B (heat shock protein family A (Hsp70) member 1B)
- HUWE1 (HECT, UBA and WWE domain containing E3 ubiquitin protein ligase 1)
- KIAA1549L (KIAA1549 like)
- KLHL28 (kelch like family member 28)
- LHFPL4 (LHFPL tetraspan subfamily member 4)
- LNPEP (leucyl and cystinyl aminopeptidase)
- MAGEF1 (MAGE family member F1)
- MDC1 (mediator of DNA damage checkpoint 1)
- MT-CO1 (mitochondrially encoded cytochrome c oxidase I)
- NCEH1 (neutral cholesterol ester hydrolase 1)
- NCOA6 (nuclear receptor coactivator 6)
- NOP2 (NOP2 nucleolar protein)
- OGDH (oxoglutarate dehydrogenase)
- PHACTR4 (phosphatase and actin regulator 4)
- POMGNT2 (protein O-linked mannose N-acetylglucosaminyltransferase 2 (beta 1,4-))
- PPA1 (inorganic pyrophosphatase 1)
- PRKCSH (PRKCSH beta subunit of glucosidase II)
- PRPF8 (pre-mRNA processing factor 8)
- PSMD2 (proteasome 26S subunit ubiquitin receptor, non-ATPase 2)
- PTCD3 (pentatricopeptide repeat domain 3)
- QTRT2 (queuine tRNA-ribosyltransferase accessory subunit 2)
- RAB8B (RAB8B, member RAS oncogene family)
- RAE1 (ribonucleic acid export 1)
- RANBP17 (RAN binding protein 17)
- RAVER1 (ribonucleoprotein, PTB binding 1)
- RNF141 (ring finger protein 141)
- RNF4 (ring finger protein 4)
- RPS2 (ribosomal protein S2)
- RPUSD4 (RNA pseudouridine synthase D4)
- SETD1A (SET domain containing 1A, histone lysine methyltransferase)
- SLC25A5 (solute carrier family 25 member 5)
- SLC30A5 (solute carrier family 30 member 5)
- SMG1 (SMG1 nonsense mediated mRNA decay associated PI3K related kinase)
- SON (SON DNA and RNA binding protein)
- SRSF3 (serine and arginine rich splicing factor 3)
- SUPT16H (SPT16 homolog, facilitates chromatin remodeling subunit)
- TEDC1 (tubulin epsilon and delta complex 1)
- TMEM62 (transmembrane protein 62)
- TNRC6A (trinucleotide repeat containing adaptor 6A)
- TP53BP1 (tumor protein p53 binding protein 1)
- U2SURP (U2 snRNP associated SURP domain containing)
- UCK2 (uridine-cytidine kinase 2)
- USP22 (ubiquitin specific peptidase 22)
- VBP1 (VHL binding protein 1)
- VCP (valosin containing protein)
- VCPIP1 (valosin containing protein interacting protein 1)
- VEGFA (vascular endothelial growth factor A)
- WBP2 (WW domain binding protein 2)
- WDR36 (WD repeat domain 36)
- YOD1 (YOD1 deubiquitinase)
- ZBTB33 (zinc finger and BTB domain containing 33)
- ZC3H12C (zinc finger CCCH-type containing 12C)
- ZMYND11 (zinc finger MYND-type containing 11)
- ZNF207 (zinc finger protein 207)
- ZNF554 (zinc finger protein 554)
- ZNF776 (zinc finger protein 776)
- ZNF92 (zinc finger protein 92)

Link: http://mirtarbase.mbc.nctu.edu.tw/php/detail.php?mirtid=MIRT004447
